HDAC4 (histone deacetylase 4)
Homo sapiens, ChIP-Atlas target genes

Method: ChIP-seq peaks within 1 kb of the transcription start site, averaged over public experiments; at most 1,000 genes are listed

Genes ranked by mean peak score (1000):
SPATC1L, MTRNR2L2, MTRNR2L8, SP2, TNFRSF19, ADAMTSL1, DNM2, EVI5L, H4C3, CLPB, UNK, FEM1A, H4C15, H4C14, H4C11, RFX1, DDX49, COPE, UCKL1, BOD1, KATNB1, PAFAH2, PHF12, IFRD2, RWDD1,
CHMP4B, POLR3F, DZANK1, SP1, RBBP5, KHSRP, AP2S1, VPS50, HEPACAM2, FBXL19, CIC, PHB1, CALCOCO1, TCEA2, RAB5B, SCNM1, LYSMD1, MMACHC, CCDC163, H4C2, SUCLG1, MRPL24, DDX23, H2BC4, IFTAP,
HIKESHI, YJU2, SLX1B, SLX1A, BOLA2B, BOLA2, TEPSIN, NDUFAF8, TMEM115, SLC25A25, NAIF1, MAPKAPK5, ANKHD1-EIF4EBP3, ANKHD1, WDPCP, MDH1, BOLA2-SMG1P6, PAK1IP1, C6orf52, WDR74, PES1, DFFA, NEBL, THRAP3, USP17L5,
USP17L30, USP17L29, USP17L28, USP17L27, USP17L26, USP17L25, USP17L24, NCLN, TBL1X, PPP1R12B, ING4, GSPT1, CALR3, C19orf44, BANP, PRCC, TSN, H4C12, ZFYVE1, AURKAIP1, TSNAXIP1, RANBP10, RPS7, RPS20, VIPAS39,
AHSA1, OSBP, TOM1L2, DRC3, PEMT, GALM, SMPD3, FAP, GTF2H4, UQCC4, TSC2, NTHL1, PPRC1, MTOR, LARS1, TMEM208, PNKD, FBXL9P, AAMP, SYMPK, FOXA3, INTS9, HMBOX1, ELOC, RPL32,
PNPLA6, ZNF225, RPS3, NUP205, NDUFS3, KBTBD4, C19orf53, ST3GAL2, SF3B6, FAM228B, CCAR2, INVS, ERP44, ZNF268, CCDC90B, HNRNPC, LRCH4, FBXO24, UBQLN4, LAMTOR2, ZNF547, TRAPPC2B, TSSC4, PRR14, ORMDL3,
SCAF1, NUF2, BUB1B, SLC35B1, POLDIP3, SIRT4, COMMD1, CCT4, ZNF687, ZNF143, LSG1, SF3A3, RGPD2, RGPD1, SUPV3L1, HDAC9, C1orf159, FASTKD1, SLC35E2B, RANBP2, ZNF165, FAM168A, NUDCD1, PRRG2, NOSIP,
ZNF17, PSMD11, CCDC146, DSTYK, GPR137, TACO1, NDC80, METTL4, H4C5, GPR108, UFD1, OAZ3, MRPL9, CDC45, TBL3, SNX17, EIF2B4, GBA1, DYNC1I2, ZNF383, TMEM94, NPRL2, CYB561D2, SSR3, CRTC2,
SPSB3, ZSCAN22, SUPT7L, SLC4A1AP, G3BP1, BMF, STAM, TFPT, PRPF31, PIN4, STT3A, CACTIN, GATB, SSBP1, SP5, UFSP2, SART3, ISCU, VCPIP1, C8orf44-SGK3, SCRIB, SIRT2, NFKBIB, ZNF140, CYCS,
UBAC1, TSNAX, SNX16, ACTR1A, HRCT1, MICOS13, HSD11B1L, FARSB, STIP1, NLK, HEXIM2, RNASEH2A, AK2, FLAD1, NUP107, COMMD9, NR6A1, TIMM21, MTRNR2L9, FBXO15, TMEM60, PHTF2, VTI1B, COX16, DDX39B,
CCDC174, ING3, ZNF235, THOC6, HCFC1R1, ALKBH7, KHDC4, LMAN2, WDR46, PFDN6, RPIA, ZNF417, SPHK2, RPL18, RAB11B, CNIH4, EHF, E2F4, PANK4, MRPL53, UBR2, ZNF335, ZC3H10, SEC61B, ALG2,
ZNF444, POLR2E, TRDMT1, KRR1, REXO1, PIGL, ANAPC5, EFTUD2, DNAAF19, H2AC6, SEC11C, RBM42, TRAF7, ZNF576, IRGQ, DDX41, KBTBD6, PNN, TMTC3, CEP290, CAND1, GOSR2, NMT1, DCAKD, MRPL21,
IGHMBP2, SMG8, METTL3, STX16, ISY1-RAB43, ISY1, NUCB1, LIN37, EIF3F, SRSF11, LRRC40, C19orf48P, INTS1, NDUFS7, MED27, AHCYL2, NME1-NME2, NME1, ZBTB45, SLX4IP, TTI2, PWWP2A, TMEM242, ZSWIM3, ACOT8,
RNF121, LOC100133315, ZFYVE19, DNAJC17, DCAF7, UTP11, UBE2I, HNRNPL, CDK5RAP2, EIF2AK3, CCP110, ZFPL1, CDCA5, SLC8A1, TATDN3, NSL1, COX7C, NUDT13, NFIB, TBC1D10B, RPL27, PSMB6, MYL11, TCERG1, MTRNR2L10,
ATP5F1B, GSK3A, ZMAT2, H4C8, GTF3C3, VWA5A, RPS27A, IPO13, CLHC1, PHB2, BUB3, NEDD8-MDP1, NEDD8, GMPR2, GET3, SUFU, SUDS3, PCBP1, KRT15, CLN3, RPS6KB2, EXOSC5, BCKDHA, MRPS7, GGA3,
ZNF337, SUGP1, MAU2, C12orf43, MRPL28, SEL1L, PPP5D1P, CALM3, BABAM1, RPL35A, JOSD2, DRC9, HNRNPUL1, ZNF384, SHPK, CTNS, CAPN15, NOC4L, NDUFAF5, ESF1, DDX51, NDUFB5, MRPL47, AIRIM, CTDP1,
ZNF691, MITD1, RHOT2, KMT2B, ZNF500, RPL9, LIAS, CTU1, ZNF776, EXOC4, STK36, RNF25, RBL1, ZNF605, EXD2, SMARCAL1, PPP1R12C, ARHGEF1, PPP6R1, SRD5A1, EMC4, TRIP4, RPL18A, KRT23, MRPS23,
SEC13, COPS7A, TRMO, GSTO2, VPS25, TOP2A, SMARCD2, SELENOH, PABPN1, DLGAP1, DHX8, RPAIN, NUP88, TXNRD1, CD2BP2, PEAK1, NOP16, HMG20A, HIGD2A, LYRM4, FARS2, AP2M1, SSBP2, MRPS18C, HELQ,
TMEM160, USP48, CIAO2A, VEZT, FGD6, BPNT1, SMAD3, RPL37, EPS15, CRADD, STAM2, FBXW11, INO80C, COPS7B, ATP5MG, H2AC19, H2AC18, CCNL1, ZNF211, SYT7, SLC39A9, MTMR9, ERH, SLC25A19, NDUFA10,
CAPS2, USP30, PRORP, PPP2R3C, RCAN1, KLLN, CCL3, MARS1, ARHGAP9, H4C4, DMAC1, NDUFB3, MTRF1, INTS10, HYCC2, ZCCHC4, MYOM2, TPRKB, MAF1, METTL26, LTN1, TM9SF4, STK25, GABPB2, DYNC2I2,
RABAC1, ZNF688, XAB2, SESN1, GUF1, CEP57L1, TOMM40L, ARHGEF2, TBP, PSMB1, ZNF420, ZCCHC8, TRAPPC9, VARS1, VRK1, PSMC5, FTSJ3, FCF1, AREL1, TOR1AIP1, GORAB, PLEKHM3, SF3B3, COG4, COMMD2,
CCDC124, RPS23, ATP6AP1L, SREK1IP1, LTA4H, HSPA9, CWC27, HEMK1, ZNF628, NR1H3, ACP2, API5, ZSCAN5A, RPL21, BMERB1, NFATC2IP, EIF4A1, ABT1, TJP3, SF3B5, NVL, ZC3H6, PROSER3, HSPB6, ZNF286A,
UTP3, RBM28, RPGRIP1L, FTO, THAP1, MDM2, ENPP4, EIF4A3, CLIC5, CGGBP1, ACTL6A, NMNAT1, LZIC, ALKBH3, ZSCAN32, ZNF174, XPNPEP3, ST13, ZNF548, LNPEP, ATP6V1G1, ATP2C1, PEX3, ADAT2, KLF6,
TMEM256, FLOT1, ABCF2, CENPA, HBP1, RPL14, MED24, ADPRS, POFUT3, CCDC59, TMEM63C, RAB5C, RAP2B, PRDM15, CCL5, TXNL4B, TIMMDC1, DHX38, ASXL1, ALG10B, SMCO1, CXCR5, MPV17L2, MCAT, DPP9,
CNOT1, ADO, UQCRC2, TPGS1, PEX26, ZNF56P, RTRAF, RTF2, KCTD5, MTRNR2L1, ILF2, NCOA7, KANSL3, VPS52, RPS18, PDE6D, TTC33, TRMT10C, TGIF1, COX7A2L, TRAPPC3, USP3, UBC, SNRPB, SKA2,
PRR11, DRAP1, C11orf68, KAT6B, HEXA, FSD2, BBX, NDUFC2-KCTD14, NDUFC2, KMT2C, HOOK1, NUP153, MED23, MAP2K3, CELF3, SLC33A1, ZNF608, CMSS1, PARP2, BTRC, SNRPD3, LAMP1, GUCD1, EML2, DOLPP1,
LRRC14B, GCLC, FMO4, DHX33, AQR, AP1G1, MNT, POLG, MRM3, GLOD4, SNX15, MRPL1, DCP1B, C2orf42, HSD11B1, INSR, PXMP2, POLE, FAAP24, CEP89, TPST1, RPS13, IFIT1, COPS8, TP63,
LAS1L, CCDC77, ZNF26, WBP1L, MRPL20, LUC7L2, FMC1-LUC7L2, FMC1, CDC20, ZNF451, WAPL, GALK2, COPS2, TYK2, SMG5, RTEL1, PSMD4, KDSR, TLR5, TIMM22, SMARCE1, RAD51AP1, NR1H2, MPND, CWC25,
FERRY3, UBB, RBM25, PRPF18, WDR83OS, WDR83, TUT1, TMX2, SPTLC3, MED19, KIF16B, FDPS, ZNF749, ZNF609, ZBTB38, EPRS1, ZNF565, ZNF146, SCYL3, MRPL44, ZNF552, RAP2A, GEMIN6, CRB1, HAPSTR1,
KIF22, COPZ1, BMAL1, ZMYND8, SPC25, RAD51AP2, FOS, ZNF226, SAP30BP, RECQL5, FAM156B, FAM156A, NFKBIL1, MYCBP2, ATP6V1G2, NCDN, MFAP3L, KIAA0319L, CDK8, ATP5MC2, TSC1, TDRKH, RPL29, RAB40B, GFI1B,
DVL2, ZNF584, ZNF419, RANGAP1, RABL2A, MAMSTR, FOXP2, DHX16, WBP2, KLHL20, CLEC7A, SART1, ATG4C, ACBD4, UNC93B1, TBCK, STOML2, MED6, AIMP1, RARB, HAX1, C3orf38, ATXN2L, CYP2R1, TMEM109,
SNAPC3, PSMD1, IFI44L, DDR2, TLDC2, CSTF1, AURKA, SH3GL1, GABARAP, PSAP, NDUFAB1, NDUFA2, IK, ECT2, TOMM40, TFB2M, MTR, KCNN3, FBXW9, DDI2, CNST, ZSWIM1, ZNF668, ZNF646, SLMAP,
HIRIP3, CHD6, TAF6, PTGES2, PNISR, IDH3B, DESI2, CNPY4, ASB4, ABCB8, TCF3, PPP1R37, GPHRA, GOLPH3L, SLX9, ADRM1, PPIL3, NSMCE3, NIF3L1, ITGB1BP1, IFT27, CPSF3, ZBTB5, TMEM218, RPS12,
CDC23, ARL1, TTC21A, MTBP, MRPL13, GORASP1, AP3S2, AMOTL2, VPS4B, UBQLN1, SOD1, CEP128, SACM1L, CWC22, MAPK14, TMED10, NSA2, NCBP2AS2, NCBP2, GFM2, WDR36, SNAP47, OSBPL2, NBEAL2, NAA35,
JMJD4, DUS3L, RNF43, RFC4, PTBP1, PRMT1, MRPS15, DPH2, DMAP1, CDKN2D, ATG101, ZNF112, ZMPSTE24, THADA, NUCKS1, NGDN, ISOC2, FRYL, EHMT2, CLEC16A, CCDC61, C2, SPNS1, POLR2J3, KEAP1,
FBXO8, CEP44, UBE2T, TAF3, PTCD3, POLR1A, NDUFAF1, MVB12A, INO80B, GTF2H2C_2, GTF2H2C, DNAJC14, DCP1A, C10orf143, NUP214, NOLC1, LOC101927572, CCNC, UQCC6, ALKBH6, ZNF570, RPS26, PGP, OPA3, NOXA1,
MORC3, HARBI1, GGCT, DAPK3, ATG13, SSU72, PRKCI, LY9, HSPA13, EIF4A2, BCAS2, ZNF571, ZNF540, TMEM101, SH3BP4, RPL26, RNF187, PDE12, LRRC45, CENPX, TPD52L2, TNFRSF17, PRICKLE4, NPIPB2, KAT7,
INTS4, FRS3, C12orf57, BET1, TDP2, SPAG7, RPS27, RER1, MORN1, FLT3LG, ACOT13, TRAPPC6A, TLR4, RBM6, N4BP2L2, GTPBP3, FDXR, EXOSC4, BLOC1S3, B4GALT5, ANKRD40, ZC3HC1, UCHL5, TRNAU1AP, TRMT2A,
TIPRL, RO60, RANBP1, KLHDC10, KDM4D, KAT6A, DARS2, CWC15, CHMP2A, CENPL, PSMD5, MLLT1, KNL1, KCNH1, ZNF76, U2SURP, TIMM13, SLC4A2, RPA2, RBSN, RABEP1, NOP53, MRPL54, CREM, CHD8,
CDK5, APBA3, UQCRH, TSACC, LRRC41, FBXO38, CXXC1, CCT3, RABL2B, RAB11A, WDR53, WASF1, SPRY1, RNF5, HEXIM1, GOT1, FBXO45, CDC40, AGPAT1, ZNF830, VPS72, TRAF3IP3, NOL6, MKNK2, MIS18A
